Organism: Rattus norvegicus
Source: Gene Ontology annotations
Aspect: biological process
Evidence codes: ISO sequence orthology

Genes annotated directly (1):
- Hnf1b (HNF1 homeobox B): involved in, ISO

GO term: pronephric nephron tubule development
The process whose specific outcome is the progression of a pronephric nephron tubule over time, from its formation to the mature structure. The pronephric nephron tubule is an epithelial tube that is part of the pronephric nephron and connects the filtration unit (glomerulus or glomus) of the pronephros to the pronephric duct.
Identifier: GO:0039020
Parent terms: is a nephron tubule development; part of pronephric nephron development
